Organism: Homo sapiens
Source: DisGeNET, all sources
Class: Finding

Score 0.1 to 0.3 (104):
- ATP6V1B2 (ATPase H+ transporting V1 subunit B2)
- ATRX (ATRX chromatin remodeler)
- CDH11 (cadherin 11)
- CHD1 (chromodomain helicase DNA binding protein 1)
- CREBBP (CREB binding lysine acetyltransferase)
- DNMT3A (DNA methyltransferase 3 alpha)
- EP300 (EP300 lysine acetyltransferase)
- EXT1 (exostosin glycosyltransferase 1)
- BPTF (bromodomain PHD finger transcription factor)
- FUCA1 (alpha-L-fucosidase 1)
- GNS (glucosamine (N-acetyl)-6-sulfatase)
- GUSB (glucuronidase beta)
- IDUA (alpha-L-iduronidase)
- KCNH1 (potassium voltage-gated channel subfamily H member 1)
- KCNJ8 (potassium inwardly rectifying channel subfamily J member 8)
- SMAD4 (SMAD family member 4)
- MAN2B1 (mannosidase alpha class 2B member 1)
- MEF2C (myocyte enhancer factor 2C)
- MGAT2 (alpha-1,6-mannosyl-glycoprotein 2-beta-N-acetylglucosaminyltransferase)
- KMT2A (lysine methyltransferase 2A)
- NAGLU (N-acetyl-alpha-glucosaminidase)
- NFIX (nuclear factor I X)
- NOTCH2 (notch receptor 2)
- PAX3 (paired box 3)
- PSMD12 (proteasome 26S subunit, non-ATPase 12)
- RAD21 (RAD21 cohesin complex component)
- DPF2 (double PHD fingers 2)
- RET (ret proto-oncogene)
- RPS6KA3 (ribosomal protein S6 kinase A3)
- RPS23 (ribosomal protein S23)
- SMARCA4 (SWI/SNF related BAF chromatin remodeling complex subunit ATPase 4)
- SMARCB1 (SWI/SNF related BAF chromatin remodeling complex subunit B1)
- SMARCC2 (SWI/SNF related BAF chromatin remodeling complex subunit C2)
- SMARCE1 (SWI/SNF related BAF chromatin remodeling complex subunit E1)
- SOX4 (SRY-box transcription factor 4)
- SOX11 (SRY-box transcription factor 11)
- TAF1 (TATA-box binding protein associated factor 1)
- TAF6 (TATA-box binding protein associated factor 6)
- MAP3K7 (mitogen-activated protein kinase kinase kinase 7)
- TFAP2B (transcription factor AP-2 beta)
- TRIO (trio Rho guanine nucleotide exchange factor)
- TRPS1 (transcriptional repressor GATA binding 1)
- SLC35A2 (solute carrier family 35 member A2)
- HMGA2 (high mobility group AT-hook 2)
- RBM10 (RNA binding motif protein 10)
- SMC1A (structural maintenance of chromosomes 1A)
- ARID1A (AT-rich interaction domain 1A)
- TP63 (tumor protein p63)
- SMC3 (structural maintenance of chromosomes 3)
- CHST3 (carbohydrate sulfotransferase 3)
- TMEM94 (transmembrane protein 94)
- CUL7 (cullin 7)
- RUSC2 (RUN and SH3 domain containing 2)
- ABCC9 (ATP binding cassette subfamily C member 9)
- SLC9A6 (solute carrier family 9 member A6)
- ERLIN2 (ER lipid raft associated 2)
- PUF60 (poly(U) binding splicing factor 60)
- OBSL1 (obscurin like cytoskeletal adaptor 1)
- SPECC1L (sperm antigen with calponin homology and coiled-coil domains 1 like)
- ABCA5 (ATP binding cassette subfamily A member 5)
- LEMD3 (LEM domain containing 3)
- NIPBL (NIPBL cohesin loading factor)
- AUTS2 (activator of transcription and developmental regulator AUTS2)
- KIFBP (kinesin family binding protein)
- B3GAT3 (beta-1,3-glucuronyltransferase 3)
- FBXL4 (F-box and leucine rich repeat protein 4)
- AFF4 (ALF transcription elongation factor 4)
- ANKRD11 (ankyrin repeat domain 11)
- SLC25A24 (solute carrier family 25 member 24)
- KCNK4 (potassium two pore domain channel subfamily K member 4)
- CDON (cell adhesion associated, oncogene regulated)
- KCNK9 (potassium two pore domain channel subfamily K member 9)
- WAC (WW domain containing adaptor with coiled-coil)
- NBAS (NBAS subunit of NRZ tethering complex)
- WNT4 (Wnt family member 4)
- TMCO1 (transmembrane and coiled-coil domains 1)
- MAGEL2 (MAGE family member L2)
- BCOR (BCL6 corepressor)
- NSUN2 (NOP2/Sun RNA methyltransferase 2)
- RNF125 (ring finger protein 125)
- PHIP (PHIP subunit of CUL4-Ring ligase complex)
- SETD5 (SET domain containing 5)
- ACER3 (alkaline ceramidase 3)
- FRMD4A (FERM domain containing 4A)
- IARS2 (isoleucyl-tRNA synthetase 2, mitochondrial)
- MBD5 (methyl-CpG binding domain protein 5)
- HDAC8 (histone deacetylase 8)
- KNL1 (kinetochore scaffold 1)
- ARID1B (AT-rich interaction domain 1B)
- HECW2 (HECT, C2 and WW domain containing E3 ubiquitin protein ligase 2)
- ZSWIM6 (zinc finger SWIM-type containing 6)
- KMT2C (lysine methyltransferase 2C)
- ROGDI (rogdi atypical leucine zipper)
- FBXO31 (F-box protein 31)
- LAS1L (LAS1 like ribosome biogenesis factor)
- CCDC8 (coiled-coil domain containing 8 subunit of 3M complex)
- PHF6 (PHD finger protein 6)
- SHANK3 (SH3 and multiple ankyrin repeat domains 3)
- DOCK7 (dedicator of cytokinesis 7)
- NACC1 (nucleus accumbens associated 1)
- GPRASP2 (G protein-coupled receptor associated sorting protein 2)
- VPS13B (vacuolar protein sorting 13 homolog B)
- ARID2 (AT-rich interaction domain 2)
- SUMF1 (sulfatase modifying factor 1)

Disease: Thick eyebrow
UMLS: C1853487
